CTP biosynthetic process
Xenopus tropicalis, Gene Ontology annotations

The chemical reactions and pathways resulting in the formation of CTP, cytidine 5'-triphosphate.

Identifier: GO:0006241
Synonyms: CTP anabolism; CTP biosynthesis; CTP formation; CTP synthesis
Parent terms: is a nucleoside triphosphate biosynthetic process; is a pyrimidine ribonucleoside triphosphate biosynthetic process; is a pyrimidine ribonucleotide biosynthetic process; is a CTP metabolic process
Child terms with annotated genes: 'de novo' CTP biosynthetic process (2); CTP salvage (4)
Aspect: biological process
Evidence codes: IBA biological aspect of ancestor; IEA electronic annotation

Genes annotated directly (2):
- ctps1 (CTP synthase 1): acts upstream of or within, IEA | involved in, IBA
- ctps2 (CTP synthase 2): acts upstream of or within, IEA | involved in, IBA

Genes annotated directly: acts upstream of or within, IEA (7):
- nme2 (NME/NM23 nucleoside diphosphate kinase 2)
- nme3 (NME/NM23 nucleoside diphosphate kinase 3)
- nme4 (NME/NM23 nucleoside diphosphate kinase 4)
- nme5 (NME/NM23 family member 5)
- nme6 (NME/NM23 nucleoside diphosphate kinase 6)
- nme7 (NME/NM23 family member 7)
- nme9 (NME/NM23 family member 9)

Further genes annotated to more specific terms (4):
- uckl1 (uridine-cytidine kinase 1-like 1)
- uck2 (uridine-cytidine kinase 2)
- uck1 (uridine-cytidine kinase 1)
- LOC116407971
